# negative regulation of fibroblast growth factor production (GO:0090272)

Organism: Rattus norvegicus
Source: miEAA, GO Annotations indirect mature

microRNAs (1):
- rno-miR-214-3p
